Leukemia_Ge06_106genes
Homo sapiens, GeneSigDB

Table 3. Top 105 probe sets selected for genes overexpressed in DS AMkL compared with non-DS AMkL Fold change represents ratio of median gene expression level in non-DS to DS AMkL cases.

Tissue: Leukemia
Study organism: Human
Platform: affy_U133A
Source paper: PMID 16249385, Table31

Genes (85):
- SYNJ1 (synaptojanin 1)
- SLC39A8 (solute carrier family 39 member 8)
- PAPPA (pappalysin 1)
- SOSTDC1 (sclerostin domain containing 1)
- TAF1D (TATA-box binding protein associated factor, RNA polymerase I subunit D)
- ATP7B (ATPase copper transporting beta)
- CTNNAL1 (catenin alpha like 1)
- GATA1 (GATA binding protein 1)
- KYNU (kynureninase)
- ROBO1 (roundabout guidance receptor 1)
- APOC1 (apolipoprotein C1)
- FCER1A (Fc epsilon receptor Ia)
- GLRX3 (glutaredoxin 3)
- HOXB2 (homeobox B2)
- HSPA13 (heat shock protein family A (Hsp70) member 13)
- RHAG (Rh associated glycoprotein)
- ARHGAP29 (Rho GTPase activating protein 29)
- AIRIM (AFG2 interacting ribosome maturation factor)
- HDC (histidine decarboxylase)
- JAG1 (jagged canonical Notch ligand 1)
- CD24P4 (CD24 molecule pseudogene 4)
- AMMECR1 (AMMECR nuclear protein 1)
- SMOX (spermine oxidase)
- IL7 (interleukin 7)
- PDE4DIP (phosphodiesterase 4D interacting protein)
- DHRS3 (dehydrogenase/reductase 3)
- SSX2IP (SSX family member 2 interacting protein)
- XK (X-linked Kx blood group antigen, Kell and VPS13A binding protein)
- CYTL1 (cytokine like 1)
- APOE (apolipoprotein E)
- TFR2 (transferrin receptor 2)
- SPRY1 (sprouty RTK signaling antagonist 1)
- TBPL1 (TATA-box binding protein like 1)
- CDC40 (cell division cycle 40)
- KCNK1 (potassium two pore domain channel subfamily K member 1)
- NID1 (nidogen 1)
- TRIB2 (tribbles pseudokinase 2)
- TFRC (transferrin receptor)
- ITPRID2 (ITPR interacting domain containing 2)
- RCOR3 (REST corepressor 3)
- IGSF3 (immunoglobulin superfamily member 3)
- BACH1 (BTB domain and CNC homolog 1)
- EIF5A (eukaryotic translation initiation factor 5A)
- ARL17A (ARF like GTPase 17A)
- MBNL2 (muscleblind like splicing regulator 2)
- XPNPEP1 (X-prolyl aminopeptidase 1)
- CA1 (carbonic anhydrase 1)
- TOR1AIP2 (torsin 1A interacting protein 2)
- MTCL1 (microtubule crosslinking factor 1)
- LRRC8B (leucine rich repeat containing 8 VRAC subunit B)
- ATF7IP2 (activating transcription factor 7 interacting protein 2)
- MCFD2 (multiple coagulation factor deficiency 2, ER cargo receptor complex subunit)
- LUZP1 (leucine zipper protein 1)
- GYPA (glycophorin A (MNS blood group))
- PHTF1 (putative homeodomain transcription factor 1)
- MEIS2 (Meis homeobox 2)
- WRN (WRN RecQ like helicase)
- HBBP1 (hemoglobin subunit beta pseudogene 1)
- ANAPC10 (anaphase promoting complex subunit 10)
- CXADR (CXADR cell adhesion molecule)
- ABCB1 (ATP binding cassette subfamily B member 1)
- TFPI (tissue factor pathway inhibitor)
- CD36 (CD36 molecule (CD36 blood group))
- FHL2 (four and a half LIM domains 2)
- GNAI1 (G protein subunit alpha i1)
- SEMA3C (semaphorin 3C)
- RAB11B (RAB11B, member RAS oncogene family)
- NMU (neuromedin U)
- SLK (STE20 like kinase)
- PLIN2 (perilipin 2)
- BRIX1 (biogenesis of ribosomes BRX1)
- STAM (signal transducing adaptor molecule)
- FZD7 (frizzled class receptor 7)
- AGAP1 (ArfGAP with GTPase domain, ankyrin repeat and PH domain 1)
- GPC4 (glypican 4)
- YES1 (YES proto-oncogene 1, Src family tyrosine kinase)
- H2AC25 (H2A clustered histone 25)
- CLN5 (CLN5 lysosomal BMP synthase)
- SLC6A14 (solute carrier family 6 member 14)
- GYPB (glycophorin B (MNS blood group))
- RFK (riboflavin kinase)
- PDLIM5 (PDZ and LIM domain 5)
- CYP7B1 (cytochrome P450 family 7 subfamily B member 1)
- GALC (galactosylceramidase)
- CFH (complement factor H)
